Organism: Rattus norvegicus
Source: Rat Genome Database disease ontology annotations
Evidence codes: ISO sequence orthology

Genes annotated directly (2):
- Tp53 (tumor protein p53): ISO from ClinVar PMID:16322298
- Kras (KRAS proto-oncogene, GTPase): ISO from ClinVar PMID:11668624

Disease: ovarian mucinous adenocarcinoma
An ovary adenocarcinoma that is characterized by the presence of mucin.
Identifier: DOID:3606
Synonyms: mucinous adenocarcinoma of ovary; mucinous carcinoma of ovary
Parent terms: is a mucinous adenocarcinoma; is a ovary adenocarcinoma
